ZBTB43 human tf ARCHS4 coexpression
Homo sapiens, Enrichr library ARCHS4 TFs Coexp

Set type: genes whose expression correlates most with the named gene across public RNA-seq samples
Resource: http://amp.pharm.mssm.edu/archs4

Genes (299):
ABRAXAS1, AC007040.11, AC016712.1, AC024560.3, AC073065.3, ACOXL, ACTG1P9, ADAMTSL3, ADGRD2, AGO3, AKAP9, AKR1B15, ANKRD12, ANKRD20A19P, AP002962.1, AP006285.1, AP006285.2, AP4S1, AP5S1, ARID4A, ASB18, ASB3, ASB4, ASPA, ASTN2,
ASXL3, ATOSA, ATP2B1, ATP9B, ATRX, BAZ2B, BCL10, BLOC1S6, BNIP3P28, C12orf60, C1orf167, C1QTNF9, C2orf81, C2orf92, C3orf49, C3orf62, C4orf36, C6orf62, CACUL1, CATSPER2, CCDC122, CCDC144A, CCDC38, CCDC66, CD83,
CEP95, CFAP69, CFAP92, CFAP97D1, CHD1, CHD2, CHD9, CHRNA7, CIROZ, CLK1, CNEP1R1, CNOT9, CPEB4, CSNK1A1, CSRNP1, CTD-2554C21.2, CYP46A1, DAAM1, DCLRE1C, DCTN4, DDIT3, DDX5, DDX50P1, DELEC1, DGKE,
DLEU1, DNAJC24, DNTTIP2, DPYSL2, DUSP10, EAF1, EFCAB3, EFCAB5, EIF4EP1, EPC1, EPM2AIP1, ERO1A, EXOSC6, EYA3, F2RL3, FAM221A, FAM228B, FAM76A, FBXO36, FCAR, FNIP1, FOXL2NB, GADL1, GALR1, GAN,
GGNBP2, GIMAP3P, GLIPR1L2, GMEB1, GPBP1, GPCPD1, GTF2IP7, GYG2P1, HAPSTR1, HAUS8, HCAR1, HECA, HLA-L, HTN1, HTR3B, HTRA4, HYKK, HYPK, IAH1, ING3, INO80D, INTU, IRF2BP2, IRGQ, IZUMO2,
JMJD1C, KCNG4, KCNK10, KIR3DX1, KLF11, KMT2C, KRABD2, LCLAT1, LCOR, LDHAL6CP, LGSN, LLPH, LNPK, LRRFIP2, LYPD5, MAP3K8, MAPK1IP1L, MAS1, MCOLN3, MDM4, MEIS1, MIER1, MPLKIP, MRLN, MTCYBP3,
MTF1, N4BP2L2, NFKBIZ, NIM1K, NLRP3, NOCT, NOS1, NPAP1, NPFFR1, NRIP3, NUDT3, NUGGC, NXNL2, OLA1P3, OR7D2, OTUD3, OTUD6A, PAAF1, PACRGL, PCBD2, PCDHA4, PCDHGA8, PCMTD1, PDCD6IPP2, PDE4C,
PER2, PGBD4, PIAS2, PIGA, PIGP, PIWIL2, PKD1L2, PLA2G4C, PNPLA8, POU5F2, PPP1R14C, PPP1R15B, PRDM2, PTBP2, PTGES3L, RAB21, RANBP17, RASGEF1B, RB1CC1, REL, RGPD5, RNF125, RNFT2, RP1-217P22.2, RP11-113D6.10,
RP11-153M7.3, RP11-169L17.3, RP11-307A17.2, RP11-333E13.4, RP11-386I23.1, RP11-437B10.1, RP11-453N18.1, RP11-455G16.1, RP11-484L7.2, RP11-490K7.4, RP11-646I6.3, RP11-749H20.3, RP11-74M13.4, RP4-635E18.9, RP5-1000K24.2, RRN3P1, SAMD8, SBNO1, SEC22A, SELENOK, SEPTIN14, SFT2D2, SH2D6, SHOC2, SKP1,
SLC14A2, SLC30A4, SLFN12L, SLIRP-OT1, SMU1, SNIP1, SPATA6L, SREK1, SRSF11, SUSD6, TANK, TBL1XR1, TCAF2, TCEANC, THAP6, THUMPD1, TIMM23B, TLCD2, TLL2, TM2D3, TMEM116, TMEM170A, TMEM182, TMEM212, TMEM213,
TOR1AIP2, TPTE2P2, TRAF3IP2, TRAPPC2, TRPV3, TSC22D2, TSPYL1, TUFT1, UBE2B, UEVLD, UGGT2, USP3, USP37, WDPCP, WHAMM, WNT9B, WTAP, YWHAQP5, ZBTB25, ZBTB8B, ZDHHC15, ZNF200, ZNF211, ZNF264, ZNF286B,
ZNF292, ZNF333, ZNF37A, ZNF382, ZNF426, ZNF451, ZNF460, ZNF471, ZNF486, ZNF518B, ZNF548, ZNF674, ZNF684, ZNF716, ZNF773, ZNF793, ZNF8, ZNF814, ZNF835, ZNF844, ZNF891, ZNF969P, ZNF99, ZPBP2
